Organism: Homo sapiens
Source: DIANA-TarBase v9 (part 2 of 2)

Targets supported by HITS-CLIP, continued:
BCL2L15 RMI1 MSL3 FAP KTN1 GRN KLF11 NEIL3 PEX5L ENSG00000288699 ATG4C MRI1 RBM22 RTN3 PIK3C2B PPP1R2 SV2B DLD KLHL8 RACGAP1 RPS6KB2 TGS1 VANGL1 SUPV3L1 NOLC1
FBN1 VIM PIM3 SLC6A11 SNRPE ATOSB DPY19L4 ADGRG2 CLASP2 SAMHD1 HFE CSPG5 ERLIN2 AGRN PCBP2 TPD52L2 KATNBL1 TBC1D19 PDIA3 CHD6 C5orf22 ABI2 ZNF766 FOLR1 ABHD17B
ITPR1 MARCHF8 ARHGEF10 MRPS14 NIPBL MLEC PPM1H MARCHF3 ENSG00000286001 TBCE NFATC2IP ENSG00000260342 NIFK PRELID3B PCOLCE PIP4K2C JADE1 PDE7B ENSG00000290318 ABT1 PSMB6 PARP8 DLAT LPIN1 KDM2A
ZNF654 CTH ATP5MK EIF4G2 SNX12 PIAS3 ENSG00000260170 RIC8B CCT7 CD9 MRTFA ITGAV REST SCPEP1 DZIP1L AKAP9 DDX42 VLDLR ANGEL2 ZER1 CTDNEP1 TTBK2 PTP4A1 COX7A2 ZNF565
CUL5 E2F8 KIAA1549 CCHCR1 TRIP13 RSL1D1 KPNA3 SSH1 ESAM CPSF2 ZFP36 PGBD5 PMAIP1 SLC25A17 ENSG00000289027 RPRD2 FSBP ZWILCH WDR4 ZRANB2 CPEB3 YPEL5 TNPO3 UBR2 HEATR6
PIK3CA GCNA ENSG00000266076 RPSA RETREG3 SOCS4 THUMPD2 LTN1 YY1AP1 GPBP1 BRD8 VAT1 FKBP5 NIT1 BCL6 MYADM LMTK2 PINX1 ITPR2 ST8SIA3 EPB41L2 SYPL1 TET1 PIP4P2 HAX1
DHX57 EIF3D NHSL2 GABBR1 ILF3 MSRA COQ10B CTRC RPA1 PPP2R1B BBX ARPC3 ANPEP PNPT1 TAF9B DCTN4 ANKRD33B PINK1 MPP3 SMIM3 RSPRY1 BRK1 OXSR1 ADAMTS9 BZW1
SYTL2 CRYZ HNRNPLL TMEM59 RICTOR CYRIB USP33 SERP1 STXBP6 CFAP36 PKD2 KCTD8 SOCS3 ADCY9 SYP ANO10 UTP6 OSBP2 TBK1 TAF13 RUSC2 NOL9 AP2B1 VAMP2 AKAP11
NRG1 TBC1D10A STRN NES ANKRD46 MAGED1 GPRC5A CTNND2 TRIB2 NUDT21 RPTOR PPP1R3D ANXA11 ZFX TAF6 ENPP5 GON4L RBM47 CALCOCO2 PWWP2A PRKDC RPS6KA3 PIGG SLC7A6 STARD13
ST6GALNAC6-1 EIF4ENIF1 SIPA1L3 ENSG00000272897 MISO1 ANOS1 KNTC1 ENSG00000285245 KCNA3 CLASP1 PCDHB14 ATP2B4 MED23 UBE2V2 MTIF3 WDHD1 CDC45 ARHGEF26 TRMT10C TRIM23 ALDH6A1 CMIP ZBTB18 EMC6 HYCC2
TMEM185B TM9SF4 EPHB2 UNC50 ZNF605 ZNF92 MRPS23 GLIS3 PABPC4L EXD2 SACS AGAP1 PHF14 CDC20 GTF2H4 ZXDA ENSG00000272916 ZNF845 ANAPC16 NSMCE3 GDE1 CIPC GNAQ IGF2R RCC2
NDUFA10 ADAMTS12 KCNN3 COQ4 ZXDB CA12 LCORL ATP6V0C LRRC57 MTURN GRSF1 COA4 IARS1 SRRM1 TOPBP1 CBX6 CEACAM6 RNF44 YIPF4 UBP1 C4orf46 PRDM4 TRIB1 SMU1 COL27A1
HTATSF1 NISCH FASTKD1 SP3 GPAT4 SEC61B GTPBP10 FANCF CD200 CWC15 DNAH8 UAP1 ASXL2 CASK DUSP7 ACACA PDK3 DDX60L ATG101 PROS1 MSANTD7 DNAAF9 PIGB MAP4 ACTR8
TUBE1 DCPH1 BTF3L4 ZFR HPS3 ARHGEF6 PDCD6IP DNAJB2 OLR1 TCERG1 ZCCHC10 CPED1 SLC6A6 CFL2 CEP170B MTR SZT2 MAP3K3 PTCH1 ARL13B CIART SH2B3 SLC16A9 CD99L2 NEMP1
WWTR1 MYO6 SGO2 RC3H2 HIVEP2 FSAF1 CACHD1 LYST CTHRC1 INTS13 NIBAN1 LACTB STAM LDHA ZNF592 ATP8B1 PPP4R3B ANAPC7 DNAJC15 SMAP1 TNRC18 KHDC1 TMOD3 MICU2 CCDC71L
GLMN ITGA6 LIN54 RBM23 MANEA SQLE PDF NFIB NRCAM PIGY DUS4L RESF1 N4BP2 ZNF148 OSGEP PPARA ZBTB33 C2orf72 SYT12 C1QTNF3-AMACR FOXA2 ENSG00000286132 FAM168A UPF1 ACSL3
EML6 ANGEL1 MACF1 CBLL1 CMAS ZNF236 ERLIN1 NRN1 HELLS RAP1A KNSTRN COPA LYN TMEM245 SH2D2A KCTD5 TOMM34 HOXD1 CEP152 GGT7 TBX15 STIMATE EDEM3 ALKBH2 HECW1
ANKRD27 SHANK2 ITGA1 IFT46 CRY1 ABCD3 HK1 GAK ZFP36L2 ST13 ENSG00000283321 KRTCAP2 AEBP2 LRPPRC PAK1IP1 PDCD11 RABGGTA SRSF4 LGALSL FOXP4 TADA2B PI15 USP25 ZSWIM8 GOT2
RAB30 IRS2 PCLO NF1 KPNA1 CRISPLD2 EIF5 SPIRE1 MYO19 MACIR ZNF143 PLCH1 PNPLA2 ZC3H14 PPIG PTER ZDHHC17 DLG1 XRCC2 MCUR1 PTPN4 SLC25A46 RCOR1 USP48 KRIT1
LMAN1 ACOT13 HAUS1 HARBI1 ABHD16A HMGN4 TIMM23 ARAP2 SPRYD7 SSBP1 AFF3 SPIN1 MXRA5 RRAGD RECQL CNIH1 SPPL2A PRXL2C R3HDM1 SCO1 JAK2 GAS7 WSB2 PRMT5 MTERF2
CYFIP2 RUFY1 STX12 ADRB1 MTMR2 ARHGAP5 CCDC126 ENSG00000282034 ST3GAL6 MTCL1 PDCD4 PWP1 BCOR WIPF2 ZSWIM3 ALDH3A2 MAN1A1 ZDHHC2 FBXL17 FA2H DNAH14 RIC1 HECTD2 TAF1B DHX15
ZMYM6 PDLIM5 STAT6 C2CD3 SPPL2B HNRNPM E2F4 GPR107 AUNIP CNNM4 UBA3 STAU1 ZDHHC6 KIAA0408 THSD8 AMIGO2 ATP2C1 BMPER ENSG00000286239 CDC40 CYP24A1 NAV1 MED12 NUB1 MYH10
TIMP2 RAB1A POLG EBAG9 RAD17 TGFBR1 MN1 EMC7 PLPBP HAT1 H2BC21 ZNF641 HSD17B10 SOS1 ENSG00000284461 SLC36A4 SIAE GTF3C1 SLC2A4RG DLX3 DSEL NOA1 KIFC1 LRPAP1 DERL2
SEC24B SPPL3 RUFY3 MACO1 LMBR1 SPART MEF2A ZW10 MMUT ZEB2 IRF2BPL NUP107 NR2C2 PHKB ENSG00000256206 IFRD1 PELP1 DDR2 GNAI1 LONRF2 MAPKAPK2 CEP83 SUPT16H MIEF2 TBC1D14
SRP54 ACSL4 LOXL2 MARCKSL1 H4C2 SMC1A LCLAT1 ARHGEF4 ENTPD3 KLHL22 GOLPH3 DTNA ARMCX5-GPRASP2 SMAD2 PEX11B COG6 DDHD2 BRD7 YIPF6 TBC1D25 PLXND1 HOOK3 NOP53 SMG8 RIGI
INSIG2 FUCA1 MTRR MRPL51 ATF7IP PACSIN2 GPD2 HILPDA CAP2 UBAP2 ENSG00000241489 WDFY1 OR4D9 ELMOD2 PPAT FERMT1 ATP6V0A1 POLR1A SART1 ENSG00000288721 RLIM IFRD2 PNMA2 RAP1GDS1 AGFG1
ARRDC3 SNRPC SLC27A4 BRWD1 KIF5B PPWD1 NT5DC3 DYNC1I2 EPHX1 ENSG00000286268 ALG10B FZD8 SFXN5 OTUD3 CARMIL1 AIMP2 CPEB2 TSN CXCL12 DCTD B4GAT1 VPS53 SIKE1 SERINC1 FAM3A
EML4 PKHD1 OSTF1 ZNF140 UHRF1 SHC1 KCNQ2 MCOLN2 NOTCH1 SYNE2 RTRAF POLA1 RHOA MIOS ORC6 DNPEP WDR20 ZFY THOC7 ST6GALNAC3 APMAP ENSG00000290180 ZBTB2 PAWR SYNCRIP
APOLD1 FBXO21 ZNF609 SURF4 NBAS SLC6A14 ENSG00000254692 PCMT1 MRM2 NTS LYRM1 USP10 BCAS3 DDRGK1 PCGF5 TEX10 CXCL8 AUTS2 PTPDC1 GLG1 ERGIC3 PITPNB ENSG00000258653 NAP1L4 LY75
POLR3B POMK SVEP1 MGA KLHL5 TRIM37 ATAD5 LRRC47 BCAS2 THBD CDKN1C WNT7A ALMS1 UQCRH PSMD4 ANKRD11 ALDH2 INTS8 EPHB4 DGKE RRP1B PLEKHA6 INPP4B FGFR1OP2 SUGT1
CRTAP PGAM4 FZD3 GPN1 POLQ ERCC6 CERT1 DPM1 EIF5A2 H2AZ2 ARSD JADE3 ATF6B TICRR MME VPS29 EHD1 DCUN1D1 KMT5B RNFT2 NMD3 HIP1 ODF2 TMEM63B PSMD1
GSPT1 NHSL3 TMCC1 ZDBF2 ILDR2 ANAPC4 RBM12B SIK2 TENM1 CAMK2N1 COMMD10 DDX28 ZMYND11 ZNF844 MTMR3 HTT FOCAD NAT10 HADHA ITPRIPL2 MTX2 NR6A1 NADK2 MED12L SNAPC3
WASHC5 PRPF18 PLBD1 ENSG00000272822 CCNDBP1 STC1 RIMBP2 ALDH9A1 ADAM17 PTBP2 HERC6 GDF9 DENND4A DDX25 SLC35F1 PRR7 C1GALT1C1 OBSL1 UBE2Q2 UCP2 PCSK1 ATP6V0B SYNJ2 ESCO2 ALDH5A1
CHPF WDPCP SEPTIN9 ENSG00000286192 NR1D2 GOLGA7 EPHA3 MRPS10 MGAT5 SULT1B1 CLIP2 ADGRL3 CDC123 ATG2B RPL11 HK2 IGDCC4 SEPSECS EPHB3 CD164 CASD1 RPS6KA2 PARG USP47 GSS
SGPP1 VDR WASHC4 PITPNM3 ARL3 DNAJC12 CEP350 H3-3B SNRNP48 PTGR3 HNRNPD TK1 MARCHF7 WNT3 UTP11 SLC30A1 TECPR2 RAB5C MATCAP1 LONRF1 MYO10 APPL2 FOXP1 THEM6 EPS15
ENAH VCAN FRY TMEM87B SLC25A16 NCOA5 GAS2L3 PIBF1 TSPAN12 DPP6 SCAMP1 FBXO22 PPP2R3A TEX261 CAND1 CYFIP1 SLFN11 ANKRD26 AGPS GREB1 SMARCAD1 AOPEP CCNJ STUB1 TRAIP
HEATR1 PPIH KIRREL1 SRGAP1 SLFN13 INPP5D NFATC3 CDH11 HEATR5B IFNAR2-IL10RB RNMT SAMD9 VPS36 ELF5 RSRC2 SMG7 TEAD2 DIP2C KANSL3 CCDC186 PLEKHA7 AMER2 LUZP1 DPYD SUB1
GNL1 ARFGAP2 NUP43 PCGF2 MRPL55 H6PD TMEM185A CCDC117 SYNGAP1 GULP1 RAD21 NDUFB3 DNMBP COL4A1 CUL3 ZDHHC20 SDC4 DNAJC3 ZFYVE16 RET KAT6A PTPMT1 TNRC6C ETV3 TADA3
TM9SF3 BAG1 CENPE CYP26B1 SNU13 RPL36 GTF3C6 ZNF516 SCNN1A DCN PUM2 DDX1 TRAFD1 ZMYND8 SGSM2 JADE2 MAP4K3 NUDT7 MAFG TMEM144 GNPAT CHCHD1 LATS1 SLC46A3 ETFDH
MT-CO1 REV1 EPG5 DNAJB12 FNBP1L RABGAP1 BCKDHB ARMCX1 WDR75 BAK1 NSD3 RARG VPS54 SPRYD3 KIAA0232 DENND4B BOD1 RFX3 SYNJ1 CDCA7L NRP2 GPN3 LY75-CD302 SALL1 DOCK9
GMCL1 SLC38A10 CBR4 TUBA4A AMOTL2 TSEN34 ZNF639 SEZ6L2 SEC23IP FLRT3 TUFT1 CEP20 NSMAF PTGFRN SLIT2 GCN1 ESRP1 ENSG00000284952 MIGA2 PXDN BBS7 MTMR7 MEGF9 PLEKHG1 ENSG00000257921
E2F3 PDS5A ABCA2 POLR3C CGN SLC2A3 GINM1 RAB3GAP2 TAOK3 EFHD2 NME2 CNDP2 PRSS22 PPP1R15B JARID2 DOCK5 VPS11 KLHL29 MYT1L TAMM41 CDC5L XPNPEP3 SNAP29 TSG101 LYPLA1
EPC2 CHM FNBP4 NKX3-2 ZFP64 IMPA1 TDRD7 JOSD1 RPGRIP1L CCDC77 NAA50 H3-5 SLC46A1 ZNF513 LMNB1 SEC16A ZYG11B ZNF557 ETFA CHMP4B TSC2 KIF11 PSME4 H1-0 CHN1
EVX1 VHL CRISPLD1 RXRA BRD10 TMPO HIVEP3 EIF3B ZBTB4 ADNP2 ENTPD5 SOWAHC ORMDL2 RABL6 NOTCH2 SLC9A3 MBD5 DUSP1 NUCB2 SCAF8 SMC3 PCNA PTEN GTF2IRD1 HEG1
RNF24 KLF3 RPN1 CDC42EP1 ARF6 CEP170 PARP12 COPS8 LUC7L3 CBLB PHC3 CUL4A GLT8D1 BMPR2 ARID2 POLG2 ARHGEF7 RIF1 ENSG00000255508 ARHGEF5 RSC1A1 CCDC88A MRPS16 RBMS1 NCOR1
SLC16A2 CCT2 CEP85L CLINT1 FAM120B DYRK4 FBXO9 RPL7L1 C8orf34 ETF1 SNX14 ELF4 SNRPD1 CACNA1D CNOT11 TRAPPC10 IL1RAPL2 H3C4 ZNF224 VPS13A NUDT12 MICAL2

Targets supported by HITS-CLIP, Microarrays (3):
DEPTOR SLITRK6 STRADB

Targets supported by HITS-CLIP, PAR-CLIP (988):
ABHD2, ABL1, ACER3, ACLY, ACSL1, ACTB, ACTL6A, ACTN1, ACTR3, ADAM10, ADAM19, ADAR, ADNP, ADSS2, AFF4, AFTPH, AGO2, AGO3, AHCY, AK1, AKIRIN1, ALCAM, ALS2, AMMECR1L, AMPD3,
ANKIB1, ANKRD12, ANKRD40, ANLN, ANP32E, ANXA7, APAF1, APBB2, APH1A, APP, APPL1, AR, ARAF, ARF3, ARFGEF2, ARFIP1, ARHGAP11A, ARHGAP29, ARHGAP32, ARHGEF3, ARID4A, ARID4B, ARID5B, ARL6IP1, ARMC8,
ARPC4, ARPC5L, ARSB, ASAH1, ASAP1, ASNS, ASTE1, ATAD2, ATIC, ATL3, ATMIN, ATP11C, ATP1A1, ATP2A2, ATP5F1A, ATP5F1B, ATP5MC1, ATP6AP2, ATP6V1A, ATP6V1C1, ATP9A, ATXN1, ATXN10, ATXN7L3, ATXN7L3B,
B4GALT3, B4GALT5, BACH1, BAG5, BAIAP2L1, BCL2L11, BCL9L, BCLAF1, BEX3, BHLHE40, BLTP1, BMAL2, BMF, BMS1, BPTF, BRAF, BRD1, BRD2, BRD4, BRI3BP, BROX, BRWD3, BSDC1, BTBD10, BTBD3,
BTBD7, BTBD9, BTG2, BUB1, C1orf198, C5orf15, CAB39, CACYBP, CALM1, CALM3, CALR, CANX, CAPN1, CAPN2, CAPZA1, CASZ1, CAT, CAV1, CBX5, CCAR1, CCDC174, CCDC47, CCND1, CCND2, CCND3,
CCNK, CCNT1, CCNT2, CCNY, CCT3, CCT5, CCT8, CD109, CD44, CDC16, CDC25B, CDC42, CDC42EP2, CDC42SE2, CDC50A, CDC50B, CDC6, CDH1, CDH24, CDK17, CDK19, CDK2AP1, CDK5R1, CDK6, CDKAL1,
CDKN1A, CDV3, CECR2, CELF1, CENPB, CENPF, CEP128, CEP135, CEP55, CERS6, CHD1L, CHD4, CHD9, CHIC1, CHML, CHMP1A, CHMP2B, CHP1, CISD1, CKS2, CLIC4, CLN3, CLOCK, CLSTN1, CLTC,
CMTR1, CMTR2, CNOT1, CNOT6, CNST, COG3, COL1A2, COLGALT1, COPZ1, COQ8A, CORO1C, COX5A, CPEB4, CPNE1, CPOX, CPSF7, CREB1, CREBRF, CRIM1, CRKL, CRY2, CSDE1, CSNK1G1, CSTF1, CTC1,
CTDSP2, CTDSPL2, CTNNB1, CTSA, CTSF, CTTN, CUL2, CXCL16, CXXC1, CYB5A, DAG1, DBNL, DCAF5, DCP1A, DCP2, DDAH1, DDI2, DDX21, DDX3X, DDX5, DDX52, DDX6, DEGS1, DEK, DENND4C,
DFFA, DHCR24, DHDDS, DHX9, DIAPH1, DICER1, DIDO1, DIP2B, DLG5, DNAAF2, DNAAF5, DNAJA1, DNAJA2, DNAJB9, DNHD1, DNMT1, DOP1B, DPF2, DPP8, DPYSL2, DSE, DSG2, DSP, DST, DUSP16,
DUSP5, DUSP8, DVL3, DYNC1H1, DYNLL2, DYNLRB1, DYNLT1, E2F1, ECH1, EDEM1, EEA1, EEF1A1, EEF2, EEIG1, EHF, EIF1AX, EIF2A, EIF2S1, EIF2S3, EIF3K, EIF4A1, EIF4A2, EIF4A3, EIF4B, EIF4E2,
EIF4G1, ELAVL1, ELF2, ELL2, ELOVL5, ELP2, ENC1, ENO1, ENSG00000260272, ENSG00000282988, EP400, EPAS1, EPHA2, EPN1, EPRS1, EPS8, ERF, ERGIC1, ERN1, ESPL1, ETV5, EXPH5, EZR, F11R, F2RL1,
FADS2, FAM111A, FAM120A, FAM199X, FAM217B, FAM91A1, FAR1, FARSB, FASN, FASTKD3, FBXL5, FBXO3, FBXO5, FBXO8, FBXW11, FCHO2, FEM1B, FHIP1A, FKBP1A, FLNA, FLNB, FMR1, FN1, FNDC3B, FOSL2,
FOXA1, FOXK2, FOXM1, FOXN3, FRMD6, FSTL1, FUBP1, FUBP3, FXYD5, FZD4, FZD6, G3BP1, G3BP2, GAB1, GABPB1, GALNT7, GAN, GAPDH, GBF1, GDI1, GIGYF1, GIPC1, GLO1, GMFB, GNA12,
GNAS, GNB1, GNE, GNG12, GNPNAT1, GOLM2, GOLPH3L, GPATCH2L, GPD1L, GRB2, GRINA, GRK2, GSKIP, GSR, GTF2E2, GTF3C5, GUCY1B1, GYG1, H2AC6, H2BC4, H4C14, H4C15, H4C5, H4C8, HACD2,
HAPSTR1, HDAC7, HECTD1, HERPUD1, HIBCH, HIPK1, HM13, HMGA2, HMGCS1, HNRNPA2B1, HNRNPC, HNRNPDL, HNRNPF, HNRNPR, HNRNPUL1, HNRNPUL2, HSP90AB1, HSP90B1, HSPA4L, HSPA8, HSPA9, HUWE1, ICE1, IDI1, IFFO2,
IGF2BP1, IGF2BP2, IGSF3, IL1B, IL6ST, ILF2, IMMT, ING3, INSIG1, INTS2, IPO7, IQGAP1, IQGAP3, IREB2, IRS1, ITCH, ITGB8, ITPK1, ITPRID2, ITSN2, JAK1, JKAMP, JUND, KAT6B, KBTBD2,
KBTBD6, KBTBD7, KCMF1, KCTD3, KDELR1, KDM4B, KIF20A, KIF24, KIF2C, KIF3B, KLF10, KLHDC3, KLHL11, KLHL12, KLHL20, KLHL42, KMT2A, KMT2C, KMT2D, KMT5A, KPNB1, KRAS, KRT7, LAMB1, LAMC1,
LAPTM4A, LARP1, LARP4, LASP1, LATS2, LBR, LCOR, LCP1, LDAH, LDLR, LIF, LIFR, LIPA, LLPH, LMNA, LMNB2, LNPEP, LNPK, LOC112694756, LOC128125822, LPGAT1, LRATD2, LRBA, LRCH1, LRIG2,
LRP6, LRRC1, LRRC58, LRRC8D, LSR, LTA4H, LTAP1, MAP3K2, MAPK13, MAPK1IP1L, MAPKAP1, MARS2, MAT2A, MBNL1, MBNL2, MCM4, MCM7, MDM2, MDN1, MED1, MED29, MEF2D, MELK, MET, MEX3C,
MEX3D, MIA3, MID1IP1, MIDN, MIER3, MIS18BP1, MKI67, MKLN1, MKNK2, MLH1, MLXIP, MMADHC, MMD, MOAP1, MORF4L1, MORF4L2, MPRIP, MPZL1, MRPL15, MSANTD4, MSH6, MSL1, MSMO1, MSN, MT-CO3,
MT-CYB, MT-ND1, MT-ND6, MTA3, MTBP, MTCL2, MTF2, MTHFD1L, MTHFD2, MTOR, MTPN, MTX3, MYH9, MYL12B, MYO1C, MYO9A, NACC2, NAE1, NAMPT, NAP1L1, NARS1, NCAPD2, NCAPD3, NCKAP1, NCOA2,
NCR3LG1, NDUFA1, NDUFAB1, NDUFAF4, NDUFB2, NELFCD, NFAT5, NFIX, NFKBIB, NFYA, NHLRC2, NKRF, NLN, NMB, NOL11, NONO, NOP9, NOVA1, NR2F2, NRAS, NRBF2, NUAK2, NUCKS1, NUFIP2, NUP155,
NUP50, NUP98, NUS1, OCLN, OGT, OTUD1, OTUD7B, OTULIN, P3H2, PABPC1, PABPC4, PALM2AKAP2, PANK1, PANK3, PARK7, PATL1, PBX3, PCBP1, PCGF3, PCNX3, PDE8A, PDGFB, PDIA6, PDIK1L, PDXK,
PDZD8, PEG10, PELO, PERP, PES1, PET117, PEX13, PEX26, PGGT1B, PGM1, PGRMC2, PHB1, PHB2, PHF12, PHF6, PIAS1, PIAS2, PIGT, PIK3R3, PIK3R4, PIM2, PIP4K2A, PIP5K1C, PKM, PKN2,
PLAG1, PLAGL2, PLEC, PLLP, PNISR, PNP, PNPLA6, POFUT1, POGZ, POSTN, POU2F1, PPA2, PPIP5K2, PPM1A, PPM1D, PPP1R12A, PPP4R2, PPP4R3A, PRC1, PRDM1, PRDX3, PRDX4, PREPL, PRICKLE1, PRKAA1,
PRKAG1, PRKAR1A, PRKX, PROSER1, PRPF6, PRPF8, PRRC1, PRRC2C, PRUNE1, PSAP, PSAT1, PSMC2, PSMC3, PSMD10, PSMD12, PSMD2, PSMD3, PSMD5, PSMD7, PSPC1, PSRC1, PTBP1, PTBP3, PTGES3, PTP4A2,
PTPN9, PTPRJ, PTPRK, PURB, PXN, QKI, QRICH1, QSER1, RAB11FIP2, RAB23, RAB31, RAB39A, RAB3GAP1, RAB5B, RAB6A, RAB9A, RAD50, RAE1, RALGAPB, RAMAC, RANBP10, RANBP2, RAP2A, RAP2B, RAPGEF2,
RAVER1, RB1CC1, RBFOX2, RBM12, RBM27, RBM39, RBMXL1, RBPJ, REEP5, REL, REPIN1, RER1, RETSAT, RFX7, RHEB, RIMKLB, RMND5A, RNF10, RNF139, RNF167, RNF25, RNF4, RPL28, RPL4, RPL5,
RPS14, RPS6, RPS8, RREB1, RRP12, RSF1, RTCA, RYBP, SAP18, SAT1, SBNO1, SCAF11, SCD, SCRN1, SDC2, SEC11C, SEC61A1, SEC62, SEL1L, SENP5, SEPHS2, SEPTIN10, SESN3, SET, SETD2,
SETD3, SETDB1, SETDB2, SETX, SF1, SF3B3, SF3B6, SFPQ, SFXN1, SH3KBP1, SHCBP1, SHMT2, SHOC2, SIK1, SINHCAF, SIPA1L1, SKI, SLBP, SLC12A2, SLC1A4, SLC22A23, SLC25A28, SLC25A3, SLC25A36, SLC25A5,
SLC30A6, SLC30A7, SLC35A4, SLC38A1, SLC38A2, SLC39A6, SLC39A9, SLC3A2, SLC44A2, SLC5A3, SLC71A2, SLC7A1, SLC7A11, SLC7A2, SMAD4, SMAD5, SMARCA4, SMARCA5, SMARCB1, SMARCD1, SMG1, SMIM13, SMS, SNX11, SOCS5,
SOCS6, SON, SOX11, SPCS3, SPEN, SPOPL, SPTBN1, SPTLC2, SPTLC3, SRCAP, SREBF1, SREBF2, SRI, SRM, SRP68, SRPRA, SRPRB, SRRM2, SRSF1, SSH2, SSR2, ST14, ST3GAL1, STAM2, STARD4,
STARD7, STC2, STON2, STRAP, STRBP, STT3B, SUCO, SULF2, SUMO2, SUN1, SUPT6H, SYNM, TAB3, TACC2, TACC3, TADA1, TAF4, TANC2, TAOK1, TAOK2, TBC1D13, TBL1X, TBL1XR1, TCF3, TCFL5,
TEAD1, TENT4A, TES, TET3, TEX2, TFB2M, TFDP1, TGOLN2, THAP2, THBS1, TIPRL, TJP1, TKT, TM4SF1, TMEM107, TMEM11, TMEM184B, TMEM192, TMEM33, TMEM39A, TMEM64, TMEM87A, TMF1, TNFAIP3, TNFRSF10B,
TNPO2, TNRC6B, TNS3, TOMM20, TOP1, TP53INP1, TPT1, TRA2B, TRAK2, TRAPPC4, TRIM44, TRIO, TRIP12, TSPAN13, TSPYL1, TSR1, TSTD2, TTC17, TTN, TTPAL, TXNL1, TXNRD1, UBAP1, UBAP2L, UBE2D4,
UBE2E1, UBE2G1, UBE2O, UBE2R2, UBE2W, UBE2Z, UBE3A, UBE3C, UBN2, UBQLN1, UBQLN2, UBR1, UBR3, UBTF, UGGT1, UNC45A, UNKL, URB2, USO1, USP12, USP22, USP31, USP42, USP45, USP46,
VAMP3, VBP1, VDAC1, VEZF1, VEZT, VKORC1, VPS45, WASF2, WDR26, WDR44, WDR70, WEE1, WIPI2, WNT9A, WSB1, XPO1, XPO4, XPOT, YIPF2, YME1L1, YTHDF2, YWHAE, YWHAQ, ZBED4, ZBED6,
ZBTB10, ZBTB20, ZBTB34, ZBTB37, ZBTB44, ZBTB7A, ZC3H12C, ZC3H4, ZCCHC14, ZCRB1, ZDHHC16, ZDHHC3, ZFAND3, ZFC3H1, ZFP36L1, ZHX1, ZIC5, ZKSCAN1, ZMIZ1, ZNF100, ZNF107, ZNF12, ZNF202, ZNF24, ZNF3,
ZNF316, ZNF367, ZNF41, ZNF431, ZNF451, ZNF462, ZNF493, ZNF507, ZNF618, ZNF638, ZNF827, ZRANB1, ZSCAN29

Targets supported by HITS-CLIP, PAR-CLIP, qCLASH (4):
SLC35F5, STYX, CAPRIN1, HMGB2

Targets supported by HITS-CLIP, qCLASH (4):
- ANKRD17 (ankyrin repeat domain 17)
- CLSPN (claspin)
- EREG (epiregulin)
- TPP2 (tripeptidyl peptidase 2)

Targets supported by Microarrays (18):
- TNIP3 (TNFAIP3 interacting protein 3)
- THSD7A (thrombospondin type 1 domain containing 7A)
- COL14A1 (collagen type XIV alpha 1 chain)
- NID2 (nidogen 2)
- CAPN6 (calpain 6)
- SULT1C2 (sulfotransferase family 1C member 2)
- ETNK2 (ethanolamine kinase 2)
- GABRB1 (gamma-aminobutyric acid type A receptor subunit beta1)
- ADH1C (alcohol dehydrogenase 1C (class I), gamma polypeptide)
- AKR1C2 (aldo-keto reductase family 1 member C2)
- ZNF726 (zinc finger protein 726)
- FAR2 (fatty acyl-CoA reductase 2)
- CBLN2 (cerebellin 2 precursor)
- SULT1E1 (sulfotransferase family 1E member 1)
- GUCY1A1 (guanylate cyclase 1 soluble subunit alpha 1)
- SEPTIN3 (septin 3)
- NRG4 (neuregulin 4)
- AKR1C3 (aldo-keto reductase family 1 member C3)

Targets supported by Microarrays, PAR-CLIP (1):
- GLRX5 (glutaredoxin 5)

Targets supported by PAR-CLIP (447):
ABCC5, ABHD13, ABLIM3, AC253536.7, ACAD8, ACTBL2, ACTG1, ACVR1B, ADAM15, ADCY7, ADGRB2, ADGRL2, AHNAK, AIRIM, AKAP5, ALG8, ALPK1, AP2M1, AP3M2, APC, ARF1, ARHGAP1, ARRB2, ASNSD1, ATCAY,
ATG14, ATP13A3, ATP1B1, ATP5MJ, AZIN1, B4GALNT3, BAX, BCL2L13, BIRC3, BLTP3A, BRD3OS, BRMS1, BSCL2, BTBD1, BUD13, C11orf58, C1orf52, C6orf62, CACNA1E, CALM2, CASP14, CASP6, CBX7, CCDC92, CCNB1,
CCR2, CD274, CD55, CD59, CD74, CD80, CDC25C, CDCP1, CDK13, CDK5RAP1, CDR2, CERS2, CERS5, CFDP1, CFL1, CLCC1, CLDN12, CLYBL, CMPK1, CNP, CNTLN, COA7, COG2, COG7, COPRS,
COQ9, COX16, COX7C, CPT1A, CRK, CRPPA, CRTC1, CS, CSF3, CTSC, CTSL, CUX1, CXCL5, CYB5R3, CYLD, CYP2U1, CYP51A1, CYSTM1, DCC, DCXR, DDX54, DHX35, DLX2, DNAJC11, DNAJC5,
DOCK10, DOCK8, DPAGT1, DYRK1A, EBF3, EDRF1, EFNA1, ELP4, ENSA, ENSG00000270299, ENTPD1, ENTPD6, EOGT, EPDR1, ERCC2, ERCC6L2, F13A1, FAM162A, FAM177A1, FAM220A, FAM53C, FBXO45, FCF1, FCRLA, FGF9,
FHIP1B, FHIP2A, FIGN, FNTA, FOXI3, FOXO1, FREM3, FSCN1, FUT3, FYCO1, FYN, GAPT, GFUS, GINS1, GLCCI1, GLMP, GNA13, GOLGA8B, GSK3A, GTPBP4, H2AZ1, HCLS1, HELZ2, HGS, HMGXB3,
HNRNPU, HR, HSPA5, HSPB8, HTR1E, ID2, IFI16, IFI44L, IFT38, IKBKE, IL17RD, IL1A, ILRUN, INHBA, IRF1, IRF8, ITGA3, JPH1, KCNAB2, KCTD1, KCTD15, KDELR3, KEAP1, KIF5C, KLHL23,
KMT2B, KPNA2, KSR1, LAD1, LDLRAD3, LETMD1, LITAF, LMO4, LRP10, LSM2, LUC7L2, LY6G5B, LYRM2, MAPRE2, MAT2B, MATCAP2, MATN3, MAX, MCL1, MECP2, MED15, MED17, MED24, MED6, METTL14,
MFSD12, MFSD8, MISP, MKRN2, MLLT1, MRPL38, MRPS34, MSMP, MTARC1, MTHFR, MYBBP1A, MYC, MYCBP, MYDGF, NAA20, NDUFA2, NDUFB9, NDUFS2, NDUFV1, NDUFV3, NECTIN1, NF2, NFYC, NKX3-1, NOC4L,
NOTCH3, NPRL3, NTPCR, NUBPL, NUDCD1, NUDT3, NXPH4, OAS3, OSBPL10, PABIR2, PAFAH1B2, PARD6B, PARP1, PARP14, PCCB, PCDHGB5, PDE6C, PDIA4, PDRG1, PEX12, PEX5, PFDN2, PFKFB2, PFKM, PFN2,
PGAM5, PHGDH, PIGH, PIP5K1A, PISD, PIWIL1, PLAUR, PLCL2, PLEK, PLEKHB2, PMEPA1, PMVK, PNRC1, POLRMT, POP1, POP4, PPM1B, PPP1CA, PPP2R1A, PPP3R1, PRCC, PRCP, PREX1, PRR36, PRSS23,
PRSS8, PRXL2B, PSIP1, PSMA6, PTPN22, PTPN6, PTPRU, PUS7L, RAB11FIP1, RAB11FIP5, RAB14, RAB17, RAB9B, RASSF5, RBBP9, RBM18, RBM3, RBMS2, RERE, RGP1, RHOH, RHOU, RIMBP3B, RMDN3, RND3,
RNF181, RNF6, RNPEP, RPL22, RPL3, RPL31, RPL37, RPRD1B, RPS13, RPS24, RPS3, RTEL1, RTKN2, RTN4, S1PR2, SAFB, SAMSN1, SCARB2, SDHB, SDHD, SELENOI, SERTAD3, SETD7, SFSWAP, SH3GL1,
SHLD3, SKIC8, SLC16A1, SLC1A3, SLC25A11, SLC25A12, SLC25A19, SLC25A43, SLC25A51, SLC35G1, SLC45A4, SLC52A2, SMN1, SMN2, SNAP23, SNHG32, SNN, SNX1, SP6, SPATA6L, SPTBN5, SRGN, SRP19, SSPN, STAG2,
STAT1, STEAP4, STIL, STIM2, STX17, STXBP2, SUPT7L, SZRD1, TACC1, TAF1, TANGO2, TAPBP, TBL2, TCEA1, TCF20, TCN1, TERF2IP, TFAP2B, THAP5, THAP6, THRA, TIRAP, TMBIM6, TMCO1, TMED4,
TMEM109, TMEM123, TMEM129, TMEM134, TMEM156, TMEM165, TMEM214, TMEM225, TMPRSS2, TNIK, TNRC6A, TOLLIP, TP53RK, TPRKB, TPRN, TRAF4, TRAF6, TRAPPC1, TRIM4, TRIM47, TRIM59, TRIM71, TSEN15, TUBA1A, TUBA1C,
TUBB, U2AF2, UBE2C, UBE2D1, UCKL1, UNC5A, UNC93B1, USP18, USP39, USP51, USPL1, UTY, VAMP7, VGLL4, VNN1, VPS4A, WBP1L, WDFY2, WIPF1, WLS, WRAP73, XRCC1, YIPF5, ZBTB35, ZBTB38,
ZC3H18, ZCCHC9, ZFAND1, ZMAT3, ZNF217, ZNF264, ZNF37A, ZNF428, ZNF440, ZNF549, ZNF567, ZNF587, ZNF678, ZNF708, ZNF714, ZNF800, ZNF805, ZNF850, ZSWIM4, ZSWIM6, ZUP1, ZWINT

Targets supported by qCLASH (1):
- MDM4 (MDM4 regulator of p53)

microRNA: hsa-miR-15b-3p
